GOBP_DNA_TEMPLATED_TRANSCRIPTION_INITIATION
Mus musculus, MSigDB 2026.2.Mm, GO biological process

DNA-templated transcription initiation

Exact source: GO:0006352

Members (246):
4930402K13Rik, Ahr, Aicda, Apex1, Apobec1, Apobec2, Arid5b, Armc5, Ash2l, Atad2, Atad2b, Atf2, Bclaf1, Bdp1, Brd7, Brf1, Brf2, Cand1, Cavin1, Ccnh, Cdk7, Cebpa, Crcp, Creb1, Ctcfl,
Ctnnbip1, Cul3, Dhx36, Dpy30, Dr1, Egr1, Eloa, Elob, Elobl, Eloc, Ep300, Ercc1, Ercc2, Ercc3, Ercc6, Esr1, Fam47e, Fosl1, Foxo1, Glyr1, Gm20517, Gtf2a1, Gtf2a1l, Gtf2a2, Gtf2b,
Gtf2e1, Gtf2e2, Gtf2f1, Gtf2f2, Gtf2h1, Gtf2h2, Gtf2h3, Gtf2h4, Gtf2h5, Gtf3c1, Gtf3c2, Gtf3c3, Gtf3c4, Gtf3c5, Gtf3c6, Hey2, Hmgb1, Hnf1a, Hnf1b, Ikzf1, Ints1, Ints10, Ints11, Ints12, Ints13,
Ints14, Ints15, Ints2, Ints3, Ints4, Ints5, Ints6, Ints7, Ints8, Ints9, Jun, Kat7, Kat8, Kdm1a, Kdm1b, Kdm2a, Kdm5a, Kmt2a, L3mbtl3, Lcor, Lipe, Macroh2a1, Maz, Med1, Med10,
Med11, Med12, Med13, Med14, Med15, Med16, Med17, Med18, Med19, Med21, Med22, Med23, Med24, Med25, Med26, Med27, Med28, Med29, Med30, Med31, Med4, Med6, Med7, Med8, Med9,
Men1, Mir744, Mitf, Mnat1, Morc1, Mterf1b, Myc, Myocd, N6amt1, Ncoa6, Nfkb1, Nfkbia, Nfkbiz, Nkx2-5, Nr3c1, Ogg1, Pabpc1l, Padi2, Paxip1, Phf2, Pias1, Polr1c, Polr1d, Polr1e, Polr1f,
Polr1g, Polr2a, Polr2b, Polr2c, Polr2d, Polr2e, Polr2f, Polr2g, Polr2h, Polr2i, Polr2k, Polr2l, Polr2m, Polr3a, Polr3b, Polr3c, Polr3d, Polr3e, Polr3f, Polr3g, Polr3h, Polr3k, Polrmt, Pou5f1, Ppp2ca,
Ppp2r1a, Prmt3, Psmc6, Pwwp2a, Rbbp5, Rbm14, Rbx1, Rps3, Rrn3, Rsf1, Samd1, Setd1a, Setx, Sgf29, Sirt7, Smarca4, Smarca5, Smarcb1, Smarcd1, Snapc5, Sphk2, Spi1, Srf, Sub1, Sumo1,
Taf1, Taf10, Taf11, Taf12, Taf13, Taf1b, Taf1c, Taf2, Taf3, Taf4, Taf4b, Taf5, Taf6, Taf6l, Taf7, Taf7l, Taf7l2, Taf8, Taf9, Taf9b, Tbp, Tbpl1, Tbpl2, Tet1, Tet2,
Tet3, Tfam, Tfb1m, Tfb2m, Thra, Trmt112, Trp53, Ttf1, Twist1, Ubtf, Ubtfl1, Usp21, Vps72, Wbp2, Wdr5, Wnt10b, Xpa, Zfp451, Zfp473, Zmpste24, Znhit1
